GO term: mammalian oogenesis stage
Species: Mus musculus
Database: Gene Ontology annotations
Description: A reproductive process that is a step in the formation and maturation of an ovum or female gamete from a primordial female germ cell.
Identifier: GO:0022605
Synonyms: mammalian oogenesis process
Parent terms: is a multicellular organismal reproductive process; part of oogenesis
Child terms with annotated genes: primary follicle stage (2); multi-layer follicle stage (3); fused antrum stage (6)
Aspect: biological process
Evidence codes: IMP mutant phenotype

Genes annotated directly (3):
- Akt1 (Akt serine/threonine kinase 1): acts upstream of or within, IMP PMID:34635817
- Rps6 (ribosomal protein S6): acts upstream of or within, IMP PMID:17000767
- Tm9sf5 (transmembrane 9 superfamily member 5): acts upstream of or within, IMP PMID:34635817

Further genes annotated to more specific terms (10):
- Ereg (epiregulin)
- Ptx3 (pentraxin related gene)
- Zfp830 (zinc finger protein 830)
- Gpr149 (G protein-coupled receptor 149)
- Ythdc1 (YTH domain containing 1)
- Bmpr1b (bone morphogenetic protein receptor, type 1B)
- Tnfaip6 (tumor necrosis factor alpha induced protein 6)
- Nppc (natriuretic peptide type C)
- Amh (anti-Mullerian hormone)
- Npr2 (natriuretic peptide receptor 2)
